PFOCR Pathways 2023
Organism: Homo sapiens
Source: Enrichr
Each entry lists genes read from a pathway figure of a published paper.

RGS6, DRAM1, BAX, ATM, MET (PMC5256616 F6)
LIPT2, GCSH, FAS, DLST, LIAS, LIPT1 (PMC6027492 F2)
CARD11, MYD88, IRAK1, BCL10, BTK, IRAK4, MALT1 (PMC4689171 F2)
TRADD, TAB3, TRAF2, TAB2, TAB1 (PMC5747488 F13)
SRC, GSK3B, MTOR, EGFR, LINGO1 (PMC5748001 F3)
CD63, PAK1, RAC1, EGFR, EEA1 (PMC5748609 F3)
MYD88, TRAF6, TSC2, TSC1, TLR4 (PMC5037279 F6)
MIPEP, TF, AGO4, TRF, AGO2, AGO3, AGO1, RAN (PMC4836642 F3)
GSK3B, RHEB, TERT, NF1, PTEN, HK2 (PMC5749905 F1)
CEBPB, SMAD2, FSHR, IGF1, IGF1R (PMC7952251 F2)
IRS1, RHEB, IGF1, TSC2, MTOR, IGF1R, RS1 (PMC5750128 F7)
IRF1, EIF4B, STAT1, PTEN, MTOR (PMC5751143 F1)
AIM2, TBK1, IRF3, NLRP3, CGAS (PMC5751326 F2)
PC, NOS1, ROS1, PLD2, LPA (PMC5751331 F1)
SP1, GSK3B, VAMP2, PTEN, OGT, PDK1 (PMC2855202 F3)
ENO1B, PTEN, ENO1, HIF1A, MTOR, PDC (PMC5751354 F2)
RELA, BCL10, CD28, TNF, TAB2, TAB1, RELB, MALT1 (PMC5751948 F1)
GSK3B, APC, LRP6, LRP5, NFATC1, DKK1 (PMC5752241 F6)
POLB, EXO1, POLN, MSH6, MSH2, UNG, ATR (PMC6591730 F3)
MSRA, TXN2, TXN, TH, GPX2 (PMC6400530 F2)
NLRP12, TBK1, OTUD7B, TRAF3, TNF, TRAF2, RELB (PMC5753586 F2)
BCR, CD40, CXCR5, GC, ICOS (PMC5753586 F3)
PLTP, CETP, ABCA1, LPL, ABCG1, LCAT, LDLR (PMC3794709 F1)
EGF, TH, PTEN, MTOR, EGFR, MDM2 (PMC5755503 F2)
CD4, DAXX, CLTA, CGAS, CIITA (PMC7248300 F2)
TG, PPARA, FAS, SIRT1, MTOR (PMC5757547 F2)
TGFB1, EGR1, RB1, CDKN2B, KRAS (PMC5759028 F8)
PNMT, TH, DBH, TYR, COMT (PMC5759086 F3)
TG, CCND2, CCND1, CCL3, BIRC3, ICAM1, FOXP3 (PMC7352710 F1)
TLR2, TLR1, MYD88, HDAC6, TLR6 (PMC5760107 F10)
BCR, DPP9, SYK, FLNA, CBL (PMC5039030 F8)
ATF3, ASNS, KRAS, TRIB3, ATF4 (PMC5761662 F8)
CD86, CD40, CD80, CD28, CD22 (PMC5850311 F1)
SOCS3, ACE2, STAT3, IL6R, JAK1 (PMC8042594 F1)
SMAD3, SMAD2, SMAD4, MMP2, MMP9, CCN2, TGFBR2 (PMC5763573 F6)
EPO, TPO, STAT3, LIF, IL3, JAK2 (PMC5764090 F1)
PLEK, PSD2, TNF, CD14, THSD4 (PMC5764779 F4)
BECN1, XBP1, ATF6, ATF4, ATG12 (PMC5765116 F9)
SMAD3, SMAD2, GSK3B, SMAD4, HGF, MET, MTOR (PMC5765207 F3)
NRP1, CR1, IL4R, CD4, IRF4, IRF8, STAT6, GATA3 (PMC5765398 F2)
